# MP_ABNORMAL_ENDOMETRIAL_GLAND_NUMBER

Organism: Mus musculus
Source: MSigDB 2026.2.Mm, Mammalian Phenotype Ontology

abnormal number of the simple or branched tubular glands located in the mucous membrane of the uterus

Members (13):
- Lhcgr (luteinizing hormone/choriogonadotropin receptor)
- Npc1 (NPC intracellular cholesterol transporter 1)
- Esr1 (estrogen receptor 1 (alpha))
- Bmpr1b (bone morphogenetic protein receptor, type 1B)
- Lef1 (lymphoid enhancer binding factor 1)
- Hoxa11 (homeobox A11)
- Wnt7a (WNT family member 7A)
- Cenpb (centromere protein B)
- Igf2r (insulin-like growth factor 2 receptor)
- Fzd1 (frizzled class receptor 1)
- Ash1l (ASH1 like histone lysine methyltransferase)
- Cav1 (caveolin 1, caveolae protein)
- Fancl (Fanconi anemia, complementation group L)

Exact source: MP:0009095
